GO term: DNA damage response
Species: Nakaseomyces glabratus CBS 138
Database: Gene Ontology annotations
Description: Any process that results in a change in state or activity of a cell (in terms of movement, secretion, enzyme production, gene expression, etc.) as a result of a stimulus indicating damage to its DNA from environmental insults or errors during metabolism.
Identifier: GO:0006974
Synonyms: cellular DNA damage response; cellular response to DNA damage stimulus; response to genotoxic stress
Parent terms: is a cellular response to stress
Child terms with annotated genes: DNA repair (77); DNA damage tolerance (6); intrinsic apoptotic signaling pathway in response to DNA damage (2); signal transduction in response to DNA damage (15); DNA repair-dependent chromatin remodeling (2)
Aspect: biological process
Evidence codes: IEA electronic annotation; IMP mutant phenotype

Genes annotated directly (3):
- CKB1 (casein kinase 2 regulatory subunit CKB1): acts upstream of or within, IMP PMID:37891489
- CKB2 (casein kinase 2 regulatory subunit CKB2): acts upstream of or within, IMP PMID:37891489
- KRE29 (Smc5-Smc6 complex subunit KRE29): acts upstream of or within, IMP PMID:16775745

Genes annotated directly: acts upstream of or within, IEA (11):
CAGL0D04862g CAGL0D05786g CAGL0F05621g CAGL0F06149g CAGL0I09064g CAGL0K02321g CAGL0K03575g CAGL0M01650g HHT1 HHT2 HHT3

Further genes annotated to more specific terms (91):
- BMH1(B)
- CAGL0A00913g
- CAGL0L02673g
- CAGL0J00517g
- CAGL0B03707g
- CAGL0F00451g
- CAGL0H07535g
- CAGL0D01738g
- CAGL0C02541g
- CAGL0L11198g
- CAGL0I06809g
- CAGL0K06941g
- CAGL0F01155g
- CAGL0M03267g
- CAGL0J09768g
- CAGL0J10208g
- CAGL0F08327g
- CAGL0H00759g
- CAGL0G07084g
- YKU70 (ATP-dependent DNA helicase YKU70)
- CAGL0M11550g
- CAGL0K11506g
- CAGL0D01826g
- CAGL0J06424g
- CAGL0L00363g
- RAD50 (MRX complex DNA-binding subunit)
- CAGL0I03586g
- CAGL0L03454g
- CAGL0G09196g
- CAGL0D06006g
- CAGL0F02959g
- CAGL0L11726g
- LIG4
- CAGL0M02035g
- CAGL0C00473g
- CAGL0G06666g
- CAGL0D02772g
- CAGL0J03586g
- CAGL0I05544g
- CAGL0L01309g
- CAGL0M04389g
- CAGL0J03696g
- DMC1 (recombinase DMC1)
- CAGL0D01716g
- CAGL0I03410g
- CAGL0G08063g
- CAGL0M01958g
- CAGL0L00407g
- CAGL0L08250g
- CAGL0L11968g
- CAGL0H05071g
- CAGL0E05588g
- CAGL0M03575g
- CAGL0M11220g
- CAGL0G08470g
- CAGL0D00814g
- CAGL0K11528g
- CAGL0A03432g
- CAGL0F02167g
- CAGL0K04983g
- CAGL0K11836g
- CAGL0K11440g
- CAGL0J10516g
- CAGL0L10692g
- CAGL0I03432g
- CAGL0J08030g
- CAGL0M10373g
- CAGL0K08932g
- CAGL0K07766g
- CAGL0F00979g
- CAGL0L07700g
- CAGL0K06875g
- CAGL0J01980g
- CAGL0L11176g
- CAGL0L07348g
- CAGL0G07381g
- CAGL0K01815g
- CAGL0I09504g
- CAGL0D00902g
- CAGL0J09526g
- CAGL0J04356g
- CAGL0I07645g
- YKU80 (ATP-dependent DNA helicase YKU80)
- RAD53 (serine/threonine/tyrosine protein kinase RAD53)
- CAGL0L04290g
- CAGL0A03256g
- GCN2 (serine/threonine-protein kinase GCN2)
- CAGL0I00880g
- CAGL0H01243g
- CAGL0G04059g
- CAGL0J07216g
